# LRFN2

Organism: Homo sapiens
Source: miEAA, NPInter mature

microRNAs (20):
- hsa-miR-1292-5p
- hsa-miR-149-3p
- hsa-miR-15a-3p
- hsa-miR-185-3p
- hsa-miR-299-3p
- hsa-miR-30a-3p
- hsa-miR-30b-3p
- hsa-miR-30c-1-3p
- hsa-miR-30d-3p
- hsa-miR-30e-3p
- hsa-miR-3150a-3p
- hsa-miR-329-3p
- hsa-miR-4270
- hsa-miR-4278
- hsa-miR-4308
- hsa-miR-491-3p
- hsa-miR-499a-3p
- hsa-miR-548g-3p
- hsa-miR-609
- hsa-miR-92a-2-5p
